Organism: Rattus norvegicus
Source: Gene Ontology annotations
Aspect: biological process
Further genes annotated only to more specific terms: 1180
Evidence codes: IBA biological aspect of ancestor; IEA electronic annotation; IMP mutant phenotype; ISO sequence orthology; ISS sequence or structural similarity

Genes annotated directly (13):
- Itgb4 (integrin subunit beta 4): involved in, IEA; ISS; ISO
- Cttn (cortactin): involved in, IMP PMID:18768925
- Rac1 (Rac family small GTPase 1): involved in, ISS; ISO
- Lratd1 (LRAT domain containing 1): involved in, IEA; ISO
- Phactr1 (phosphatase and actin regulator 1): involved in, IBA; ISO
- Actb (actin, beta): involved in, IBA; ISO
- Fscn1 (fascin actin-bundling protein 1): involved in, ISS; ISO
- Epha2 (Eph receptor A2): involved in, IEA; ISO
- Brk1 (BRICK1 subunit of SCAR/WAVE actin nucleating complex): acts upstream of or within, ISO | involved in, IBA
- Mmp14 (matrix metallopeptidase 14): involved in, IEA
- Drc4 (dynein regulatory complex subunit 4): involved in, IEA
- Ier2 (immediate early response 2): involved in, ISS; IEA; ISO
- Srpx2 (sushi-repeat-containing protein, X-linked 2): involved in, ISS; IEA; ISO

Genes annotated directly: involved in, IBA (4):
- Actg1l1 (actin, gamma 1 like 1)
- Actbl2 (actin, beta-like 2)
- LOC102552318 (actin-like)
- Actg1 (actin, gamma 1)

Genes annotated directly: acts upstream of or within, ISO (11):
Cfl1 Clrn1 Dstn Josd1 Lrp1 Map2k1 Myh9 Sh2b1 Sirpa Strbp Wasf2

Genes annotated directly: involved in, ISO (9):
- Ets1 (ETS proto-oncogene 1, transcription factor)
- Adam17 (ADAM metallopeptidase domain 17)
- Tgfbr1 (transforming growth factor, beta receptor 1)
- Cd34 (CD34 molecule)
- Scn11a (sodium voltage-gated channel alpha subunit 11)
- Dst (dystonin)
- Plec (plectin)
- Elmo1
- Eng (endoglin)

GO term: cell motility
Any process involved in the controlled self-propelled movement of a cell that results in translocation of the cell from one place to another.
Identifier: GO:0048870
Synonyms: cell locomotion; movement of a cell
Parent terms: is a cellular process
Child terms with annotated genes: cilium or flagellum-dependent cell motility (231); cell migration (967); cell motility involved in cerebral cortex radial glia guided migration (6); cytoplasmic actin-based contraction involved in cell motility (6); actin polymerization-dependent cell motility (4); cell gliding (1); cell motility in response to calcium ion (1); sperm motility (218)
